Organism: Homo sapiens
Source: miEAA, miRTarBase mature

microRNAs (21):
- hsa-miR-486-3p
- hsa-miR-16-5p
- hsa-miR-609
- hsa-miR-6733-5p
- hsa-miR-4455
- hsa-miR-4646-5p
- hsa-miR-4463
- hsa-miR-873-3p
- hsa-miR-6739-5p
- hsa-miR-6743-5p
- hsa-miR-3153
- hsa-miR-4688
- hsa-miR-4668-5p
- hsa-miR-3611
- hsa-miR-451b
- hsa-miR-5681a
- hsa-let-7b-5p
- hsa-miR-1226-3p
- hsa-miR-6772-5p
- hsa-miR-204-3p
- hsa-miR-1296-5p

microRNA set: CHD3
